Phosphatidylinositol 3/4-kinase, conserved site
Homo sapiens, Harmonizome dataset InterPro Predicted Protein Domain Annotations

Link: https://www.ebi.ac.uk/interpro/entry/IPR018936
Set type: protein domain
Association: protein-protein domain associations by sequence similarity to domain signatures
Measurement: association by computational motif search

Genes (14):
PIK3CG, ATM, PRKDC, PIK3CA, PIK3C2B, PIK3C2A, PIK3C2G, SMG1, PIK3CD, MTOR, ATR, PIK3C3, PI4KB, PIK3CB
